# Mouse 340 L6b CTX

Organism: Mus musculus
Source: Enrichr library Allen Brain Atlas 10x scRNA 2021
Set type: marker genes of a cell type
Resource: https://portal.brain-map.org/

Up-regulated or higher (328):
Septin6, Pakap, Rnf130, Slc38a2, Tmem121b, Gpr45, Smurf1, Rptor, Meaf6, Gtf3c1, Btrc, Nipal3, Kcnk9, Dis3l2, Pcm1, Otulin, Adk, Lztfl1, Stim1, Tnfrsf21, Ube2q1, Klhdc1, Psmd9, Ftl1-ps1, Acbd6,
Shc3, Cd164, St6gal2, Emc3, Tmem151b, Fhl2, Fam32a, Hipk2, Clpb, Stk10, H1f0, Scg3, Atp6v1h, Cd99l2, Lysmd2, Ubtd2, Ints6, Inpp5a, Dyrk1a, Psma1, B4galnt1, Xkr6, Cyb5a, Tlcd4, Paip2b,
Palm, Dhdds, Zcchc14, Pnpt1, Tug1, Glmn, Srp72, Stx16, Srp68, Pigyl, Iqgap1, Tecpr1, Prss12, Ltap1, Sarnp, Glt1d1, Hook1, Scaf11, Gm42669, Kdm3b, Oprm1, Focad, Nr2c2, Dnal1, Mcf2l,
Uba1, Ckap5, Osbpl10, Glrx2, Gm16638, Hectd1, Ttc9, Flot2, Zmiz2, Cfap36, Stard10, Herc4, Cert1, Slc35f3, Golga4, Cldnd1, Usp47, Lrif1, Tpr, Kantr, Smarca5, Spryd3, Hnrnpl, Ppp2r5a, Zranb1,
Sanbr, Brdt, Lrp8, Slc16a10, Wdr1, Ccdc28a, Bloc1s2, Epop, Hnrnpll, Arhgap22, Ppfia3, Sdk2, Myef2, Cep78, Zfp280d, Ccnl2, Ndn, Etv6, Hivep1, Prkd1, Ap1g1, Sertad2, Ece1, Map3k10, Rundc3b,
Dnajc18, Ctxn2, Klhl24, Cdon, Ranbp2, Arhgef3, Odf2, Mecr, Nat14, Slf1, Sugp1, Tceal5, Tmem109, Cdadc1, Ivns1abp, Rsbn1l, BC005561, Zfand2a, Heca, Ankhd1, Nbr1, Chga, Ssr3, Tollip, Rnf169,
Zdhhc9, Elapor1, Nr2c2ap, 2900026A02Rik, Dip2a, Mphosph9, Cd46, Cep20, Snapc5, Setd2, Tm9sf4, Lrrtm2, Ptk7, Susd6, Mto1, Pak2, Gcc2, Lancl2, Chordc1, Ahdc1, Dctn3, Mpv17l, Fam124a, AC124490.1, B3glct,
Polr2j, Tmem160, Psma3, P4ha1, Snd1, Smim30, N4bp2l1, Acbd4, Rgs20, Psmd11, Rbm27, Arid4a, Cblb, Slmap, Zfp948, Wdr12, Ralgps2, Dlg5, Trir, Tmod1, Jph1, Cep295, Sf1, Pithd1, Ripk2,
Zzef1, Meis3, Camk1, Fads1, Dcaf12, Entr1, Sema3a, Fam110b, Cfap90, Fntb, Zfyve28, Atp8b1, Socs6, Rundc1, Gprin1, Lrrc8c, Psmd14, Steep1, Arpc3, Ccdc34, Zfp950, Gatad1, Rab26, Asb7, Manf,
Tmem50a, Fam76a, Gng12, Ddhd1, Gpd1l, Shoc2, Dtnbos, Auh, Gm8186, Irf2bpl, Ap2a1, Eif3j1, Desi2, Bcas2, Herpud2, Yeats4, Gm35040, Chrna4, Dixdc1, Sgtb, Grk2, Drg1, Mrpl57, Sugt1, Kcnk1,
Nfs1, Btbd8, Pgs1, Scaf8, Fstl1, Trim17, Fam163b, Spcs1, Sfxn3, Bcl2, Svil, CYHR1, Pgam5, Uap1, Agpat4, Zfhx2, Nrdc, Slc36a1, Fbxl20, D130043K22Rik, Slf2, Jup, Ptp4a3, Acin1, Epn2,
Mark1, Whr1, Sfxn5, Srr, Atxn7l1, Sh3pxd2b, Slc25a27, Wipi2, Brd9, Mia3, Rc3h1, Brpf3, Elp5, 4833439L19Rik, Mpi, Sh3gl3, Msrb1, Loricrin, Ppp6r2, Pcyt2, Prrt3, Kif13b, Cyth3, Ankra2, Osbp2,
Usp35, Sla, Tmod3, Dck, Slc35b1, Hmgcll1, Ppp1r13b, Ccz1, Grk3, Bcl2l1, C1qtnf4, Gfra4, Pcbp3, St3gal2, Mrps18a, Ddhd2, Nhsl2, Rnf24, Gramd2a, Fam13a, Gprasp1, Gadd45a, Polr3k, Zbtb11, Cntn2,
Csnk2a2, Ubac1, Ccar1

Down-regulated or lower (6):
Tcf4 Slit3 Rasgrf1 Kctd16 Nrn1 Edil3
